GO term: regulatory RNA binding
Species: Rattus norvegicus
Database: Gene Ontology annotations
Description: Binding to a small regulatory RNA, a short RNA (usually 50-200 nt long) that is either independently transcribed or processed from a longer RNA by an RNAse enzyme.
Identifier: GO:0061980
Parent terms: is a RNA binding
Child terms with annotated genes: piRNA binding (8); siRNA binding (11); miRNA binding (42)
Aspect: molecular function
Evidence codes: IEA electronic annotation

Genes annotated directly (1):
- Dicer1 (dicer 1 ribonuclease III): enables, IEA

Further genes annotated to more specific terms (56):
Cnot7 Rc3h1 Rbm10 Tut7 Piwil1 Mecp2 Lin28a Tarbp2 Ago1 Matr3-ps2 Pvt1 Qki Tlr9 Mir484 Hnrnpu Tut4 Prkra H19 Dhx9 Mov10l1 Elavl1 Zc3h7b Fmr1 Tex19.2 Ago3
Matr3 Zfp697 Mbd2 Ago2 Ago4 Zfp346 Pou5f1 Hnrnpa1 Sox2 Zc3h12a Trim71 Arb2a Piwil4 Sox4 Mir361 Ddx21 Tex19.1 Spout1 Piwil2 Zc3h7a Socs3 Rbm4 Pum1 Ybx1 Pum2
Zc3h10 Fgfr3 Oip5-as1 Pnpt1 Hnrnpa2b1 Tlr7
